# 1-Radyl-2-acyl-sn-glycero-3-phosphocholine

Organism: Homo sapiens
Source: Harmonizome dataset MW Enzyme Metabolite Associations
Set type: metabolite
Association: protein-metabolite associations from low-throughput or high-throughput metabolomics studies
Measurement: association by data aggregation

Genes (22):
CEPT1, CHPT1, JMJD7-PLA2G4B, LPCAT1, LPCAT2, PLA2G10, PLA2G1B, PLA2G2A, PLA2G2D, PLA2G2E, PLA2G2F, PLA2G3, PLA2G4A, PLA2G4B, PLA2G4C, PLA2G4D, PLA2G4E, PLA2G4F, PLA2G5, PLA2G6, PLAAT3, PLB1

Link: https://www.kegg.jp/entry/C05212
